Organism: Gallus gallus
Source: Gene Ontology annotations
Aspect: biological process
Evidence codes: IBA biological aspect of ancestor; IEA electronic annotation; ISS sequence or structural similarity

Genes annotated directly (4):
- ATXN3 (ataxin 3): involved in, ISS; IBA
- KPTN (kaptin, actin binding protein): involved in, ISS; IBA; IEA
- LOC419242 (DEP domain containing MTOR-interacting protein): involved in, IBA
- RNF152 (ring finger protein 152): involved in, IEA; ISS; IBA

Genes annotated directly: involved in, IBA; IEA (13):
- DEPDC5 (DEP domain containing 5)
- SESN2 (sestrin 2)
- SESN4 (sestrin 4)
- KICS2 (KICSTOR subunit 2)
- ATM (ATM serine/threonine kinase)
- TSC2 (tuberous sclerosis 2)
- ITFG2 (integrin alpha FG-GAP repeat containing 2)
- SZT2 (seizure threshold 2 homolog (mouse))
- SESN1 (sestrin 1)
- DEPTOR (DEP domain containing MTOR-interacting protein)
- SESN3 (sestrin 3)
- GATSL3 (GATS protein like 3)
- NPRL3 (NPR3 like, GATOR1 complex subunit)

Genes annotated directly: involved in, IEA (13):
- A0A8V1AFM6
- GATSL2 (GATS protein like 2)
- NLK (nemo like kinase)
- NPC1 (NPC intracellular cholesterol transporter 1)
- OTUD7B (OTU deubiquitinase 7B)
- PRKAA2 (protein kinase AMP-activated catalytic subunit alpha 2)
- SIRT1 (sirtuin 1)
- STK11 (serine/threonine kinase 11)
- TBC1D7 (TBC1 domain family member 7)
- TMEM173 (transmembrane protein 173)
- UBE3A (ubiquitin protein ligase E3A)
- YWHAG (tyrosine 3-monooxygenase/tryptophan 5-monooxygenase activation protein gamma)
- YWHAZ (tyrosine 3-monooxygenase/tryptophan 5-monooxygenase activation protein zeta)

GO term: negative regulation of TORC1 signaling
Any process that stops, prevents or reduces the frequency, rate or extent of TORC1 signaling.
Identifier: GO:1904262
Synonyms: down regulation of TORC1 signal transduction; down regulation of TORC1 signaling; down-regulation of TORC1 signal transduction; down-regulation of TORC1 signaling; downregulation of TORC1 signal transduction; downregulation of TORC1 signaling
Parent terms: is a negative regulation of TOR signaling; is a regulation of TORC1 signaling
Regulates: negatively regulates TORC1 signaling
